microRNA: rno-miR-129-1-3p
Species: Rattus norvegicus
Database: miRDB v6.0
Method: targets predicted by MirTarget, scored from 50 to 100; a score above 80 is most likely real

Predicted targets, score 80 to 90 (28):
Azin1, H3f3b, Fam220a, C8h3orf18, Dyrk3, Slc66a3, Phtf2, Ccp110, Plpp3, C10h17orf58, Usp25, Tfcp2l1, Dgki, Zfp609, Nptn, Tmem100, Ppp4r1, Myef2, Gabra1, Zc3h7b, Memo1, Dlgap4, Bzw1, Cbr4, Wdr26,
Prep, Camsap2, Selenos

Predicted targets, score 90 to 100 (10):
Ado, Arap2, Ift122, Mapk3, Nfatc2ip, Nup98, Scn3b, Spata2, Tlcd5, Usp13
